ribonucleoprotein complex
Candida parapsilosis CDC317, Gene Ontology annotations

A macromolecular complex that contains both RNA and protein molecules.

Identifier: GO:1990904
Synonyms: protein-RNA complex; RNA-protein complex; RNP
Parent terms: is a protein-containing complex
Child terms with annotated genes: spliceosomal complex (25); sno(s)RNA-containing ribonucleoprotein complex (3); small nuclear ribonucleoprotein complex (13); ribonuclease P complex (3); preribosome (3); RNAi effector complex (1); Mei2 nuclear dot complex (8); ribosomal subunit (23); signal recognition particle (5); cytosolic translation preinitiation complex (7)
Aspect: cellular component
Evidence codes: IEA electronic annotation

Genes annotated directly: part of, IEA (7):
- RPL82 (60S ribosomal protein eL8)
- LHP1 (Lhp1p)
- CPAR2_103060 (uncharacterized protein)
- CPAR2_806100 (RNA binding protein)
- CPAR2_704090 (uncharacterized protein)
- SLF1 (Slf1p)
- RPL8B (60S ribosomal protein eL8)

Further genes annotated to more specific terms (86):
BUD31, CPAR2_100580, CPAR2_101280, CPAR2_101840, CPAR2_103500, CPAR2_103780, CPAR2_106320, CPAR2_108080, CPAR2_108290, CPAR2_108740, CPAR2_200060, CPAR2_201220, CPAR2_201390, CPAR2_201750, CPAR2_202020, CPAR2_202200, CPAR2_202230, CPAR2_202740, CPAR2_204190, CPAR2_206060, CPAR2_207820, CPAR2_210800, CPAR2_211300, CPAR2_212240, CPAR2_213580,
CPAR2_302710, CPAR2_303370, CPAR2_303430, CPAR2_401770, CPAR2_403460, CPAR2_404270, CPAR2_406030, CPAR2_407860, CPAR2_500800, CPAR2_501980, CPAR2_502040, CPAR2_502390, CPAR2_503450, CPAR2_503495, CPAR2_503680, CPAR2_504160, CPAR2_601250, CPAR2_601980, CPAR2_602120, CPAR2_700210, CPAR2_702830, CPAR2_802420, CPAR2_803700, CPAR2_805580, CPAR2_807800,
CPAR2_807940, CPAR2_808540, HSP60, ISY1, LSM6, MDN1, MPP10, MRPL10, MRPL33, NIP1, PAP1, PRP45, PRP8, PRT1, RPG1A, RPL10A, RPL16A, RPL17B, RPS15, RPS20, RPS21, RPS23A, RPS3, RPS5, RPS9B,
SEC65, SMD2, SMD3, SMX4, SNP3, SRP54, SSA2, TIF34, TIF35, VPS22, YST1
